Agenesis of mandibular lateral incisor
Homo sapiens, Human Phenotype Ontology gene annotations

Identifier: HP:0200154
Synonyms: Failure of development of mandibular lateral incisor
Parent terms: is a Agenesis of lateral incisor; is a Agenesis of mandibular incisor

Genes with this phenotype in their diseases (1):
- EIF4A3 (eukaryotic translation initiation factor 4A3): Richieri Costa-Pereira syndrome (ORPHA:3102, frequent)
